Organism: Arabidopsis thaliana
Source: AGRIS AtRegNet (part 2 of 6)

DAP-seq targets, PMID 27203113, continued:
AT1G62978, AT1G62981, AT1G63010, AT1G63040, AT1G63055, AT1G63060, AT1G63080, AT1G63100, AT1G63105, AT1G63210, AT1G63230, AT1G63290, AT1G63295, AT1G63410, AT1G63420, AT1G63430, AT1G63490, AT1G63510, AT1G63520, AT1G63550, AT1G63570, AT1G63580, AT1G63590, AT1G63600, AT1G63630,
AT1G63640, AT1G63660, AT1G63720, AT1G63740, AT1G63750, AT1G63770, AT1G63810, AT1G63820, AT1G63830, AT1G63835, AT1G63840, AT1G63850, AT1G63855, AT1G63880, AT1G63920, AT1G63950, AT1G63960, AT1G64010, AT1G64020, AT1G64035, AT1G64107, AT1G64180, AT1G64235, AT1G64290, AT1G64300,
AT1G64330, AT1G64340, AT1G64355, AT1G64360, AT1G64370, AT1G64380, AT1G64385, AT1G64405, AT1G64450, AT1G64470, AT1G64530, AT1G64561, AT1G64563, AT1G64583, AT1G64590, AT1G64610, AT1G64618, AT1G64620, AT1G64625, AT1G64710, AT1G64800, AT1G64870, AT1G64910, AT1G64920, AT1G65000,
AT1G65050, AT1G65080, AT1G65180, AT1G65240, AT1G65280, AT1G65352, AT1G65481, AT1G65483, AT1G65484, AT1G65485, AT1G65541, AT1G65550, AT1G65560, AT1G65750, AT1G65780, AT1G65810, AT1G65830, AT1G65845, AT1G65870, AT1G65875, AT1G65900, AT1G65920, AT1G65940, AT1G65985, AT1G66010,
AT1G66020, AT1G66045, AT1G66070, AT1G66090, AT1G66110, AT1G66130, AT1G66173, AT1G66180, AT1G66190, AT1G66210, AT1G66235, AT1G66245, AT1G66250, AT1G66300, AT1G66310, AT1G66320, AT1G66345, AT1G66440, AT1G66460, AT1G66475, AT1G66480, AT1G66540, AT1G66553, AT1G66610, AT1G66690,
AT1G66710, AT1G66800, AT1G66820, AT1G66830, AT1G66850, AT1G66855, AT1G66860, AT1G66880, AT1G66890, AT1G66900, AT1G66920, AT1G66940, AT1G67010, AT1G67035, AT1G67050, AT1G67060, AT1G67105, AT1G67148, AT1G67200, AT1G67250, AT1G67270, AT1G67300, AT1G67310, AT1G67325, AT1G67328,
AT1G67330, AT1G67340, AT1G67350, AT1G67390, AT1G67400, AT1G67420, AT1G67430, AT1G67450, AT1G67455, AT1G67480, AT1G67510, AT1G67530, AT1G67580, AT1G67590, AT1G67635, AT1G67720, AT1G67750, AT1G67760, AT1G67780, AT1G67785, AT1G67820, AT1G67850, AT1G67875, AT1G67900, AT1G67910,
AT1G68030, AT1G68040, AT1G68070, AT1G68160, AT1G68180, AT1G68200, AT1G68220, AT1G68238, AT1G68240, AT1G68260, AT1G68280, AT1G68300, AT1G68330, AT1G68350, AT1G68360, AT1G68410, AT1G68430, AT1G68440, AT1G68470, AT1G68490, AT1G68500, AT1G68552, AT1G68568, AT1G68570, AT1G68580,
AT1G68600, AT1G68620, AT1G68630, AT1G68650, AT1G68660, AT1G68670, AT1G68710, AT1G68735, AT1G68810, AT1G68820, AT1G68845, AT1G68860, AT1G68905, AT1G68920, AT1G68935, AT1G69030, AT1G69050, AT1G69080, AT1G69090, AT1G69100, AT1G69130, AT1G69140, AT1G69150, AT1G69160, AT1G69250,
AT1G69360, AT1G69430, AT1G69450, AT1G69460, AT1G69485, AT1G69523, AT1G69526, AT1G69550, AT1G69570, AT1G69572, AT1G69580, AT1G69590, AT1G69660, AT1G69680, AT1G69710, AT1G69760, AT1G69790, AT1G69800, AT1G69818, AT1G69825, AT1G69840, AT1G69860, AT1G69900, AT1G69980, AT1G70000,
AT1G70010, AT1G70030, AT1G70040, AT1G70100, AT1G70120, AT1G70160, AT1G70185, AT1G70200, AT1G70209, AT1G70220, AT1G70250, AT1G70270, AT1G70280, AT1G70360, AT1G70380, AT1G70390, AT1G70400, AT1G70420, AT1G70430, AT1G70450, AT1G70500, AT1G70505, AT1G70550, AT1G70581, AT1G70640,
AT1G70720, AT1G70740, AT1G70750, AT1G70780, AT1G70782, AT1G70790, AT1G70820, AT1G70860, AT1G70870, AT1G70880, AT1G70885, AT1G70900, AT1G70944, AT1G70960, AT1G70970, AT1G70990, AT1G71020, AT1G71110, AT1G71140, AT1G71235, AT1G71300, AT1G71320, AT1G71350, AT1G71360, AT1G71450,
AT1G71480, AT1G71690, AT1G71691, AT1G71695, AT1G71700, AT1G71710, AT1G71866, AT1G71870, AT1G71900, AT1G71950, AT1G71970, AT1G71980, AT1G72010, AT1G72080, AT1G72100, AT1G72141, AT1G72160, AT1G72170, AT1G72180, AT1G72200, AT1G72210, AT1G72220, AT1G72240, AT1G72250, AT1G72270,
AT1G72350, AT1G72390, AT1G72420, AT1G72430, AT1G72460, AT1G72480, AT1G72500, AT1G72510, AT1G72530, AT1G72540, AT1G72550, AT1G72570, AT1G72580, AT1G72600, AT1G72700, AT1G72720, AT1G72760, AT1G72780, AT1G72790, AT1G72810, AT1G72855, AT1G72880, AT1G72890, AT1G73066, AT1G73110,
AT1G73170, AT1G73200, AT1G73210, AT1G73230, AT1G73325, AT1G73340, AT1G73350, AT1G73400, AT1G73470, AT1G73480, AT1G73490, AT1G73510, AT1G73530, AT1G73550, AT1G73580, AT1G73600, AT1G73660, AT1G73740, AT1G73810, AT1G73850, AT1G73875, AT1G73920, AT1G74010, AT1G74088, AT1G74120,
AT1G74150, AT1G74250, AT1G74320, AT1G74330, AT1G74360, AT1G74440, AT1G74448, AT1G74458, AT1G74460, AT1G74490, AT1G74510, AT1G74640, AT1G74680, AT1G74750, AT1G74770, AT1G74790, AT1G74830, AT1G74870, AT1G74929, AT1G74940, AT1G74990, AT1G75000, AT1G75060, AT1G75090, AT1G75150,
AT1G75166, AT1G75210, AT1G75230, AT1G75260, AT1G75290, AT1G75300, AT1G75340, AT1G75360, AT1G75388, AT1G75394, AT1G75400, AT1G75420, AT1G75510, AT1G75530, AT1G75580, AT1G75590, AT1G75600, AT1G75620, AT1G75670, AT1G75710, AT1G75717, AT1G75740, AT1G75760, AT1G75860, AT1G75870,
AT1G75880, AT1G75890, AT1G75891, AT1G75900, AT1G75920, AT1G76010, AT1G76050, AT1G76070, AT1G76110, AT1G76140, AT1G76170, AT1G76190, AT1G76200, AT1G76210, AT1G76230, AT1G76240, AT1G76270, AT1G76280, AT1G76350, AT1G76360, AT1G76405, AT1G76440, AT1G76460, AT1G76480, AT1G76510,
AT1G76590, AT1G76600, AT1G76610, AT1G76620, AT1G76640, AT1G76660, AT1G76670, AT1G76720, AT1G76728, AT1G76800, AT1G76820, AT1G76840, AT1G76870, AT1G76878, AT1G76880, AT1G76892, AT1G76910, AT1G76920, AT1G76940, AT1G76955, AT1G76960, AT1G76980, AT1G77020, AT1G77040, AT1G77095,
AT1G77100, AT1G77145, AT1G77190, AT1G77200, AT1G77280, AT1G77290, AT1G77330, AT1G77340, AT1G77460, AT1G77500, AT1G77520, AT1G77525, AT1G77530, AT1G77540, AT1G77580, AT1G77600, AT1G77640, AT1G77650, AT1G77655, AT1G77682, AT1G77700, AT1G77730, AT1G77746, AT1G77750, AT1G77765,
AT1G77780, AT1G77790, AT1G77800, AT1G77810, AT1G77820, AT1G77830, AT1G77855, AT1G77880, AT1G77960, AT1G77992, AT1G78020, AT1G78030, AT1G78060, AT1G78070, AT1G78095, AT1G78110, AT1G78150, AT1G78170, AT1G78210, AT1G78230, AT1G78250, AT1G78260, AT1G78265, AT1G78280, AT1G78400,
AT1G78410, AT1G78470, AT1G78480, AT1G78560, At1g78690p, AT1G78810, AT1G78830, AT1G78860, AT1G78895, AT1G79120, AT1G79130, AT1G79150, AT1G79170, AT1G79300, AT1G79420, AT1G79510, AT1G79529, AT1G79540, AT1G79970, AT1G80000, AT1G80120, AT1G80150, AT1G80170, AT1G80180, AT1G80200,
AT1G80220, AT1G80230, AT1G80320, AT1G80450, AT1G80470, AT1G80500, AT1G80520, AT1G80570, AT1G80580, AT1G80690, AT1G80700, AT1G80810, AT1G80831, AT1G80865, AT1G80890, AT1G80910, AT1G80940, AT1G80970, AT1G81020, AT2G01023, AT2G01175, AT2G01260, AT2G01310, AT2G01330, AT2G01410,
AT2G01422, AT2G01440, AT2G01480, AT2G01510, AT2G01540, AT2G01560, AT2G01580, AT2G01600, AT2G01610, AT2G01640, AT2G01667, AT2G01680, AT2G01690, AT2G01780, AT2G01810, AT2G01818, AT2G01820, AT2G01840, AT2G01870, AT2G01900, AT2G01973, AT2G01990, AT2G02060, AT2G02148, AT2G02330,
AT2G02440, AT2G02498, AT2G02520, AT2G02550, AT2G02600, AT2G02610, AT2G02630, AT2G02650, AT2G02670, AT2G02680, AT2G02690, AT2G02700, AT2G02720, AT2G02730, AT2G02780, AT2G02830, AT2G02835, AT2G02840, AT2G02960, AT2G02970, AT2G03010, AT2G03100, AT2G03130, AT2G03240, AT2G03250,
AT2G03260, AT2G03320, AT2G03330, AT2G03350, AT2G03360, AT2G03370, AT2G03470, AT2G03490, AT2G03500, AT2G03505, AT2G03540, AT2G03550, AT2G03560, AT2G03570, AT2G03640, AT2G03660, AT2G03690, AT2G03700, AT2G03740, AT2G03750, AT2G03790, AT2G03860, AT2G03900, AT2G03915, AT2G03920,
AT2G03930, AT2G03933, AT2G03934, AT2G03935, AT2G03936, AT2G03940, AT2G03950, AT2G03955, AT2G03958, AT2G03960, AT2G03972, AT2G03980, AT2G03990, AT2G04031, AT2G04033, AT2G04034, AT2G04036, AT2G04037, AT2G04042, AT2G04043, AT2G04045, AT2G04047, AT2G04050, AT2G04060, AT2G04063,
AT2G04080, AT2G04090, AT2G04100, AT2G04110, AT2G04115, AT2G04120, AT2G04130, AT2G04135, AT2G04170, AT2G04180, AT2G04190, AT2G04210, AT2G04260, AT2G04280, AT2G04290, AT2G04300, AT2G04305, AT2G04360, AT2G04370, AT2G04480, AT2G04490, AT2G04540, AT2G04580, AT2G04650, AT2G04675,
AT2G04680, AT2G04690, AT2G04770, AT2G04790, AT2G04795, AT2G04800, AT2G04810, AT2G04820, AT2G04920, AT2G04930, AT2G05020, AT2G05050, AT2G05090, AT2G05133, AT2G05160, AT2G05171, AT2G05190, AT2G05220, AT2G05230, AT2G05280, AT2G05294, AT2G05310, AT2G05320, AT2G05350, AT2G05370,
AT2G05410, AT2G05430, AT2G05435, AT2G05450, AT2G05490, AT2G05500, AT2G05510, AT2G05518, AT2G05530, AT2G05580, AT2G05590, AT2G05600, AT2G05632, AT2G05640, AT2G05642, AT2G05645, AT2G05670, AT2G05690, AT2G05700, AT2G05750, AT2G05752, AT2G05760, AT2G05765, AT2G05790, AT2G05812,
AT2G05820, AT2G05830, AT2G05845, AT2G05910, AT2G05914, AT2G05920, AT2G05935, AT2G05950, AT2G05960, AT2G05970, AT2G05985, AT2G06020, AT2G06025, AT2G06045, AT2G06080, AT2G06090, AT2G06125, AT2G06160, AT2G06166, AT2G06240, AT2G06260, AT2G06280, AT2G06303, AT2G06380, AT2G06400,
AT2G06430, AT2G06450, AT2G06500, AT2G06540, AT2G06541, AT2G06550, AT2G06562, AT2G06580, AT2G06750, AT2G06760, AT2G06810, AT2G06820, AT2G06822, AT2G06830, AT2G06845, AT2G06860, AT2G06870, AT2G06906, AT2G06910, AT2G06912, AT2G06940, AT2G06950, AT2G06960, AT2G06973, AT2G07020,
AT2G07042, AT2G07070, AT2G07090, AT2G07100, AT2G07120, AT2G07150, AT2G07160, AT2G07180, AT2G07185, AT2G07200, AT2G07212, AT2G07215, AT2G07230, AT2G07240, AT2G07290, AT2G07300, AT2G07310, AT2G07320, AT2G07360, AT2G07420, AT2G07460, AT2G07470, AT2G07486, AT2G07510, AT2G07520,
AT2G07540, AT2G07550, AT2G07570, AT2G07580, AT2G07590, AT2G07600, AT2G07620, AT2G07630, AT2G07635, AT2G07640, AT2G07740, AT2G07744, AT2G07780, AT2G07791, AT2G07811, AT2G07880, AT2G08986, AT2G09388, AT2G09850, AT2G09880, AT2G09890, AT2G09953, AT2G09956, AT2G09960, AT2G10020,
AT2G10030, AT2G10110, AT2G10232, AT2G10237, AT2G10240, AT2G10253, AT2G10256, AT2G10260, AT2G10340, AT2G10390, AT2G10440, AT2G10450, AT2G10480, AT2G10490, AT2G10500, AT2G10530, AT2G10537, AT2G10590, AT2G10602, AT2G10605, AT2G10608, AT2G10680, AT2G10710, AT2G10720, AT2G10740,
AT2G10760, AT2G10790, AT2G10802, AT2G10830, AT2G10870, AT2G10910, AT2G10921, AT2G10930, AT2G10931, AT2G10940, AT2G10965, AT2G10970, AT2G10980, AT2G10990, AT2G11005, AT2G11140, AT2G11150, AT2G11165, AT2G11166, AT2G11170, AT2G11180, AT2G11200, AT2G11210, AT2G11235, AT2G11240,
AT2G11370, AT2G11390, AT2G11400, AT2G11405, AT2G11410, AT2G11440, AT2G11450, AT2G11462, AT2G11465, AT2G11480, AT2G11485, AT2G11502, AT2G11600, AT2G11630, AT2G11640, AT2G11650, AT2G11690, AT2G11778, AT2G11790, AT2G11820, AT2G11830, AT2G11850, AT2G11852, AT2G11870, AT2G11880,
AT2G11910, AT2G11950, AT2G11970, AT2G11980, AT2G12000, AT2G12010, AT2G12083, AT2G12100, AT2G12230, AT2G12290, AT2G12325, AT2G12330, AT2G12340, AT2G12370, AT2G12385, AT2G12400, AT2G12408, AT2G12461, AT2G12475, AT2G12500, AT2G12640, AT2G12646, AT2G12650, AT2G12660, AT2G12670,
AT2G12680, AT2G12730, AT2G12935, AT2G13080, AT2G13115, AT2G13116, AT2G13126, AT2G13143, AT2G13150, AT2G13160, AT2G13175, AT2G13180, AT2G13335, AT2G13350, AT2G13363, AT2G13410, AT2G13430, AT2G13431, AT2G13463, AT2G13469, AT2G13480, AT2G13490, AT2G13510, AT2G13580, AT2G13590,
AT2G13630, AT2G13706, AT2G13710, AT2G13720, AT2G13730, AT2G13830, AT2G13850, AT2G13851, AT2G13900, AT2G13910, AT2G13980, AT2G13990, AT2G14010, AT2G14060, AT2G14070, AT2G14080, AT2G14090, AT2G14110, AT2G14115, AT2G14190, AT2G14206, AT2G14247, AT2G14285, AT2G14300, AT2G14390,
AT2G14450, AT2G14455, AT2G14475, AT2G14500, AT2G14520, AT2G14550, AT2G14570, AT2G14590, AT2G14605, AT2G14630, AT2G14690, AT2G14692, AT2G14700, AT2G14710, AT2G14730, AT2G14760, AT2G14790, AT2G14793, AT2G14830, AT2G14840, AT2G14843, AT2G14870, AT2G14880, AT2G14900, AT2G14910,
AT2G14950, AT2G14980, AT2G14990, AT2G15000, AT2G15012, AT2G15020, AT2G15025, AT2G15045, AT2G15060, AT2G15100, AT2G15128, AT2G15140, AT2G15170, AT2G15250, AT2G15260, AT2G15292, AT2G15318, AT2G15320, AT2G15340, AT2G15345, AT2G15360, AT2G15410, AT2G15500, AT2G15510, AT2G15520,
AT2G15540, AT2G15550, AT2G15555, AT2G15580, AT2G15590, AT2G15600, AT2G15610, AT2G15640, AT2G15730, AT2G15740, AT2G15750, AT2G15760, AT2G15770, AT2G15815, AT2G15830, AT2G15850, AT2G15870, AT2G15930, AT2G15960, AT2G16010, AT2G16015, AT2G16110, AT2G16140, AT2G16200, AT2G16230,
AT2G16240, AT2G16250, AT2G16270, AT2G16290, AT2G16300, AT2G16340, AT2G16380, AT2G16385, AT2G16405, AT2G16450, AT2G16460, AT2G16490, AT2G16505, AT2G16540, AT2G16575, AT2G16580, AT2G16592, AT2G16630, AT2G16690, AT2G16710, AT2G16730, AT2G16760, AT2G16790, AT2G16810, AT2G16840,
AT2G16881, AT2G16895, AT2G16900, AT2G16905, AT2G16940, AT2G16955, AT2G16960, AT2G16980, AT2G16990, AT2G17010, AT2G17043, AT2G17050, AT2G17055, AT2G17060, AT2G17070, AT2G17110, AT2G17115, AT2G17150, AT2G17160, AT2G17280, AT2G17295, AT2G17300, AT2G17320, AT2G17460, AT2G17477,
AT2G17490, AT2G17500, AT2G17525, AT2G17540, AT2G17556, AT2G17600, AT2G17610, AT2G17670, AT2G17680, AT2G17705, AT2G17710, AT2G17723, AT2G17740, AT2G17760, AT2G17787, AT2G17830, AT2G17880, AT2G17920, AT2G17930, AT2G17940, AT2G17960, AT2G17970, AT2G18010, AT2G18070, AT2G18090,
AT2G18140, AT2G18162, AT2G18193, AT2G18196, AT2G18200, AT2G18210, AT2G18323, AT2G18330, AT2G18370, AT2G18410, AT2G18420, AT2G18480, AT2G18490, AT2G18520, AT2G18530, AT2G18540, AT2G18560, AT2G18580, AT2G18590, AT2G18600, AT2G18630, AT2G18680, AT2G18690, AT2G18720, AT2G18750,
AT2G18850, AT2G18890, AT2G18900, AT2G18910, AT2G18969, AT2G18970, AT2G18980, AT2G19010, AT2G19050, AT2G19060, AT2G19100, AT2G19160, AT2G19180, AT2G19250, AT2G19260, AT2G19300, AT2G19360, AT2G19380, AT2G19385, AT2G19390, AT2G19410, AT2G19420, AT2G19540, AT2G19582, AT2G19610,
AT2G19650, AT2G19710, AT2G19750, AT2G19755, AT2G19780, AT2G19796, AT2G19803, AT2G19806, AT2G19825, AT2G19840, AT2G19880, AT2G19890, AT2G19893, AT2G19970, AT2G20010, AT2G20030, AT2G20050, AT2G20060, AT2G20070, AT2G20080, AT2G20100, AT2G20110, AT2G20170, AT2G20230, AT2G20250,
AT2G20280, AT2G20298, AT2G20320, AT2G20362, AT2G20380, AT2G20420, AT2G20463, AT2G20465, AT2G20470, AT2G20590, AT2G20595, AT2G20597, AT2G20605, AT2G20613, AT2G20618, AT2G20619, AT2G20625, AT2G20635, AT2G20740, AT2G20950, AT2G21020, AT2G21110, AT2G21187, AT2G21188, AT2G21220,
AT2G21230, AT2G21235, AT2G21300, AT2G21340, AT2G21380, AT2G21420, AT2G21430, AT2G21465, AT2G21520, AT2G21550, AT2G21560, AT2G21570, AT2G21640, AT2G21655, AT2G21720, AT2G21725, AT2G21727, AT2G21760, AT2G21780, AT2G21830, AT2G21840, AT2G21850, AT2G21895, AT2G22030, AT2G22060,
AT2G22070, AT2G22122, AT2G22145, AT2G22155, AT2G22160, AT2G22180, AT2G22200, AT2G22230, AT2G22335, AT2G22340, AT2G22370, AT2G22380, AT2G22420, AT2G22426, AT2G22440, AT2G22460, AT2G22482, AT2G22510, AT2G22520, AT2G22530, AT2G22580, AT2G22620, AT2G22750, AT2G22760, AT2G22790,
AT2G22795, AT2G22802, AT2G22805, AT2G22880, AT2G22890, AT2G22900, AT2G22905, AT2G22930, AT2G22955, AT2G23020, AT2G23060, AT2G23067, AT2G23090, AT2G23093, AT2G23100, AT2G23118, AT2G23120, AT2G23142, AT2G23148, AT2G23171, AT2G23230, AT2G23300, AT2G23330, AT2G23360, AT2G23440,
AT2G23450, AT2G23520, AT2G23540, AT2G23650, AT2G23680, AT2G23690, AT2G23700, AT2G23710, AT2G23720, AT2G23755, AT2G23790, AT2G23834, AT2G23840, AT2G23890, AT2G23910, AT2G23950, AT2G23970, AT2G24030, AT2G24040, AT2G24080, AT2G24140, AT2G24170, AT2G24205, AT2G24230, AT2G24240,
AT2G24330, AT2G24340, AT2G24360, AT2G24400, AT2G24420, AT2G24530, AT2G24545, AT2G24550, AT2G24580, AT2G24600, AT2G24615, AT2G24620, AT2G24625, AT2G24693, AT2G24696, AT2G24750, AT2G24761, AT2G24791, AT2G24810, AT2G24860, AT2G24880, AT2G24890, AT2G24950, AT2G24960, AT2G25025,
AT2G25070, AT2G25120, AT2G25150, AT2G25185, AT2G25190, AT2G25210, AT2G25220, AT2G25260, AT2G25270, AT2G25305, AT2G25312, AT2G25330, AT2G25370, AT2G25482, AT2G25510, AT2G25530, AT2G25550, AT2G25560, AT2G25605, AT2G25640, AT2G25690, AT2G25697, AT2G25780, AT2G25790, AT2G25800,
AT2G25830, AT2G25920, AT2G25964, AT2G25970, AT2G26050, AT2G26100, AT2G26110, AT2G26120, AT2G26130, AT2G26160, AT2G26200, AT2G26210, AT2G26230, AT2G26240, AT2G26340, AT2G26440, AT2G26500, AT2G26620, AT2G26690, AT2G26695, AT2G26720, AT2G26730, AT2G26750, AT2G26780, AT2G26790,
AT2G26865, AT2G27060, AT2G27080, AT2G27130, AT2G27140, AT2G27160, AT2G27180, AT2G27240, AT2G27260, AT2G27270, AT2G27310, AT2G27315, AT2G27320, AT2G27360, AT2G27385, AT2G27389, AT2G27390, AT2G27420, AT2G27430, AT2G27460, AT2G27505, AT2G27520, AT2G27540, AT2G27590, AT2G27630,
AT2G27650, AT2G27660, AT2G27700, AT2G27770, AT2G27775, AT2G27800, AT2G27830, AT2G27930, AT2G27935, AT2G27940, AT2G27950, AT2G27980, AT2G28010, AT2G28040, AT2G28060, AT2G28080, AT2G28085, AT2G28140, AT2G28150, AT2G28200, AT2G28220, AT2G28270, AT2G28315, AT2G28360, AT2G28400,
AT2G28401, AT2G28410, AT2G28426, AT2G28480, AT2G28490, AT2G28507, AT2G28510, AT2G28540, AT2G28580, AT2G28605, AT2G28625, AT2G28660, AT2G28671, AT2G28680, AT2G28690, AT2G28710, AT2G28720, AT2G28780, AT2G28810, AT2G28870, AT2G28920, AT2G28940, AT2G28970, AT2G28980, AT2G28990,
AT2G29000, AT2G29010, AT2G29150, AT2G29250, AT2G29340, AT2G29360, AT2G29370, AT2G29452, AT2G29654, AT2G29660, AT2G29670, AT2G29679, AT2G29790, AT2G29840, AT2G29970, AT2G29995, AT2G30000, AT2G30020, AT2G30032, AT2G30050, AT2G30060, AT2G30090, AT2G30115, AT2G30120, AT2G30220,
AT2G30230, AT2G30270, AT2G30300, AT2G30310, AT2G30350, AT2G30380, AT2G30430, AT2G30460, AT2G30480, AT2G30530, AT2G30550, AT2G30600, AT2G30615, AT2G30620, AT2G30660, AT2G30670, AT2G30690, AT2G30695, AT2G30700, AT2G30740, AT2G30810, AT2G30850, AT2G30930, AT2G30940, AT2G30985,
AT2G30990, AT2G31035, AT2G31080, AT2G31090, AT2G31100, AT2G31110, AT2G31218, AT2G31220, AT2G31240, AT2G31271, AT2G31290, AT2G31345, AT2G31370, AT2G31432, AT2G31490, AT2G31540, AT2G31560, AT2G31580, AT2G31625, AT2G31690, AT2G31700, AT2G31730, AT2G31740, AT2G31800, AT2G31820,
AT2G31862, AT2G31920, AT2G31930, AT2G31981, AT2G31990, AT2G32020, AT2G32030, AT2G32050, AT2G32110, AT2G32140, AT2G32160, AT2G32210, AT2G32240, AT2G32280, AT2G32310, AT2G32320, AT2G32340, AT2G32360, AT2G32430, AT2G32470, AT2G32487, AT2G32500, AT2G32520, AT2G32580, AT2G32630,
AT2G32750, AT2G32760, AT2G32785, AT2G32795, AT2G32880, AT2G32905, AT2G32970, AT2G33140, AT2G33160, AT2G33170, AT2G33175, AT2G33180, AT2G33200, AT2G33250, AT2G33260, AT2G33320, AT2G33360, AT2G33490, AT2G33509, AT2G33550, AT2G33620, AT2G33680, AT2G33707, AT2G33710, AT2G33760,
AT2G33780, AT2G33796, AT2G33830, AT2G33847, AT2G33890, AT2G33960, AT2G34000, AT2G34010, AT2G34040, AT2G34060, AT2G34080, AT2G34100, AT2G34110, AT2G34120, AT2G34123, AT2G34140, AT2G34150, AT2G34160, AT2G34185, AT2G34190, AT2G34200, AT2G34315, AT2G34320, AT2G34330, AT2G34340,
AT2G34355, AT2G34357, AT2G34370, AT2G34480, AT2G34530, AT2G34585, AT2G34610, AT2G34655, AT2G34670, AT2G34700, AT2G34730, AT2G34740, AT2G34800, AT2G34810, AT2G34820, AT2G34835, AT2G34890, AT2G35070, AT2G35075, AT2G35170, AT2G35208, AT2G35220, AT2G35250, AT2G35260, AT2G35290,
AT2G35310, AT2G35382, AT2G35470, AT2G35480, AT2G35590, AT2G35615, AT2G35658, AT2G35730, AT2G35750, AT2G35765, AT2G35820, AT2G35840, AT2G35850, AT2G35859, AT2G35880, AT2G35910, AT2G35920, AT2G35970, AT2G36030, AT2G36040, AT2G36053, AT2G36090, AT2G36110, AT2G36170, AT2G36210,
AT2G36255, AT2G36260, AT2G36325, AT2G36330, AT2G36410, AT2G36430, AT2G36440, AT2G36550, AT2G36570, AT2G36571, AT2G36580, AT2G36600, AT2G36680, AT2G36690, AT2G36700, AT2G36724, AT2G36730, AT2G36780, AT2G36792, AT2G36810, AT2G36815, AT2G36835, AT2G36854, AT2G36860, AT2G36885,
AT2G36895, AT2G36916, AT2G36930, AT2G36940, AT2G36950, AT2G36980, AT2G37030, AT2G37035, AT2G37050, AT2G37120, AT2G37130, AT2G37140, AT2G37195, AT2G37230, AT2G37290, AT2G37370, AT2G37420, AT2G37435, AT2G37440, AT2G37470, AT2G37540, AT2G37580, AT2G37600, AT2G37610, AT2G37700,
AT2G37730, AT2G37830, AT2G37840, AT2G37950, AT2G37980, AT2G37990, AT2G38010, AT2G38090, AT2G38160, AT2G38180, AT2G38240, AT2G38250, AT2G38255, AT2G38330, AT2G38370, AT2G38410, AT2G38480, AT2G38500, AT2G38510, AT2G38544, AT2G38610, AT2G38695, AT2G38790, AT2G38800, AT2G38870,
AT2G38890, AT2G38905, AT2G38920, AT2G38970, AT2G38995, AT2G39040, AT2G39100, AT2G39130, AT2G39210, AT2G39300, AT2G39320, AT2G39360, AT2G39400, AT2G39410, AT2G39420, AT2G39430, AT2G39520, AT2G39530, AT2G39560, AT2G39630, AT2G39640, AT2G39650, AT2G39710, AT2G39725, AT2G39782,
AT2G39790, AT2G39805, AT2G39860, AT2G39870, AT2G39920, AT2G39975, AT2G39980, AT2G40004, AT2G40008, AT2G40010, AT2G40050, AT2G40070, AT2G40081, AT2G40110, AT2G40120, AT2G40130, AT2G40200, AT2G40205, AT2G40230, AT2G40233, AT2G40250, AT2G40260, AT2G40270, AT2G40280, AT2G40310,
AT2G40316, AT2G40360, AT2G40390, AT2G40430, AT2G40435, AT2G40480, AT2G40530, AT2G40560, AT2G40570, AT2G40630, AT2G40640, AT2G40745, AT2G40815, AT2G40820, AT2G40980, AT2G40995, AT2G41050, AT2G41060, AT2G41130, AT2G41160, AT2G41170, AT2G41178, AT2G41200, AT2G41225, AT2G41233,
AT2G41250, AT2G41270, AT2G41312, AT2G41342, AT2G41380, AT2G41415, AT2G41445, AT2G41475, AT2G41480, AT2G41610, AT2G41640, AT2G41670, AT2G41710, AT2G41730, AT2G41750, AT2G41790, AT2G41800, AT2G41810, AT2G41820, AT2G41830, AT2G41840, AT2G41870, AT2G41890, AT2G41910, AT2G41920,
AT2G41930, AT2G41960, AT2G41970, AT2G42030, AT2G42040, AT2G42060, AT2G42080, AT2G42100, AT2G42140, AT2G42150, AT2G42290, AT2G42300, AT2G42310, AT2G42330, AT2G42340, AT2G42425, AT2G42480, AT2G42670, AT2G42720, AT2G42760, AT2G42885, AT2G42910, AT2G42920, AT2G42970, AT2G43018,
AT2G43120, AT2G43140, AT2G43150, AT2G43160, AT2G43200, AT2G43240, AT2G43250, AT2G43260, AT2G43261, AT2G43300, AT2G43340, AT2G43371, AT2G43375, AT2G43460, AT2G43470, AT2G43490, AT2G43500, AT2G43540, AT2G43580, AT2G43590, AT2G43610, AT2G43620, AT2G43630, AT2G43640, AT2G43660,
AT2G43670, AT2G43700, AT2G43740, AT2G43780, AT2G43795, AT2G43800, AT2G43850, AT2G43860, AT2G43870, AT2G43880, AT2G43890, AT2G44065, AT2G44070, AT2G44130, AT2G44140, AT2G44195, AT2G44200, AT2G44220, AT2G44240, AT2G44340, AT2G44370, AT2G44380, AT2G44383, AT2G44390, AT2G44400,
AT2G44420, AT2G44500, AT2G44525, AT2G44578, AT2G44600, AT2G44670, AT2G44710, AT2G44780, AT2G44798, AT2G44830, AT2G44920, AT2G44925, AT2G44940, AT2G45040, AT2G45090, AT2G45126, AT2G45135, AT2G45180, AT2G45220, AT2G45290, AT2G45340, AT2G45412, AT2G45460, AT2G45500, AT2G45590,
AT2G45610, AT2G45695, AT2G45710, AT2G45720, AT2G45750, AT2G45810, AT2G45910, AT2G45990, AT2G46050, AT2G46140, AT2G46150, AT2G46220, AT2G46250, AT2G46308, AT2G46320, AT2G46360, AT2G46375, AT2G46420, AT2G46490, AT2G46495, AT2G46535, AT2G46550, AT2G46600, AT2G46630, AT2G46640,
AT2G46662, AT2G46670, AT2G46690, AT2G46735, AT2G46780, AT2G46787, AT2G46890, AT2G46930, AT2G46940, AT2G46995, AT2G47010, AT2G47150, AT2G47200, AT2G47250, AT2G47330, AT2G47340, AT2G47360, AT2G47410, AT2G47440, AT2G47485, AT2G47500, AT2G47540, AT2G47550, AT2G47560, AT2G47670,
AT2G47790, AT2G47820, AT2G47880, AT2G48030, AT2G48080, AT2G48090, AT3G01085, AT3G01130, AT3G01190, AT3G01202, AT3G01240, AT3G01250, AT3G01260, AT3G01300, AT3G01324, AT3G01329, AT3G01345, AT3G01360, AT3G01410, AT3G01472, AT3G01513, AT3G01516, AT3G01560, AT3G01690, AT3G01705

Transcription factor: HB5 (AT5G65310)
